# hsa-let-7a

Organism: Danio rerio
Source: miRecords validated targets

Validated targets (1):
- LOC561754: PMID 17890240, 17535905
